Compound: 4-METHYLDAPHNETIN
Species: Homo sapiens
Database: DGIdb

Targets (5):
- HSPA5 (heat shock protein family A (Hsp70) member 5): DTC
- KDM4E (lysine demethylase 4E): DTC
- VDR (vitamin D receptor): DTC
- KDM4A (lysine demethylase 4A): DTC
- RACGAP1 (Rac GTPase activating protein 1): DTC
